Organism: Homo sapiens
Source: miEAA, miRTarBase mature

microRNAs (30):
- hsa-miR-518e-5p
- hsa-miR-520c-5p
- hsa-miR-335-3p
- hsa-miR-329-3p
- hsa-miR-485-3p
- hsa-miR-4305
- hsa-miR-6831-3p
- hsa-miR-523-5p
- hsa-miR-190a-3p
- hsa-miR-518d-5p
- hsa-miR-627-3p
- hsa-miR-603
- hsa-miR-4677-5p
- hsa-miR-362-3p
- hsa-miR-4777-5p
- hsa-miR-4637
- hsa-miR-3941
- hsa-miR-519c-5p
- hsa-miR-519a-5p
- hsa-miR-5011-5p
- hsa-miR-526a-5p
- hsa-miR-22-5p
- hsa-miR-519b-5p
- hsa-miR-539-3p
- hsa-miR-4328
- hsa-miR-522-5p
- hsa-miR-518f-5p
- hsa-miR-5003-3p
- hsa-miR-2116-5p
- hsa-miR-8485

microRNA set: TAS2R30
